SP140 (SP140 nuclear body protein)
Homo sapiens, TransmiR v3, ChIP-seq

Level 1: binding at a predicted promoter (3):
hsa-mir-10396b hsa-mir-6724-4 hsa-mir-6724-2
